Set: ascaroside metabolic process (GO:1904069)
Species: Caenorhabditis elegans
Database: WormEnrichr library Coexpression Predicted GO Biological Process 2018
Set type: genes predicted for the term from their co-expression with genes already linked to it

Genes (199):
hphd-1, aagr-2, tnt-2, pbo-4, R102.4, rol-6, ctsa-1.1, elo-3, amt-4, hyl-2, haf-4, zipt-13, vha-5, acox-1.6, K12H4.7, vha-4, kcc-1, Y16B4A.2, elo-1, trak-1, AC3.5, sptl-1, acl-7, smp-2, eelo-2,
unc-27, csq-1, nduf-9, sdha-1, elo-5, srdh-1, etfa-1, asb-2, C05C8.7, zip-3, ZC434.9, pmt-1, elo-6, prdh-1, fshr-1, nas-37, slc-36.2, nspg-6, fbl-1, ctl-2, bckd-1B, vha-20, ahcy-1, catp-7, asp-5,
dpy-5, rpsa-1, fozi-1, asp-2, asg-2, sqt-2, nhx-9, pmt-2, tpi-1, cpr-5, unc-52, ldp-1, tufm-1, acox-3, gtl-1, maoc-1, rpl-6, pcp-3, nhx-8, gob-1, atad-3, grd-5, nep-2, Y38F2AR.12, srf-3,
cept-1, C14H10.3, K02F3.2, acox-1.2, sqt-1, ctsa-2, elo-2, bcat-1, lon-3, B0303.11, C38H2.2, nekl-3, nhr-80, gas-1, C18B2.5, acox-1.4, aat-4, mdh-1, C01B10.3, ptr-1, vha-6, apy-1, got-1.2, mans-2, gcp-2.1,
gta-1, asp-3, haf-9, vha-12, aagr-1, unc-54, daf-22, gba-1, klf-1, pept-1, C26B9.5, mlc-1, fut-8, ech-5, mppa-1, ltah-1.2, dpy-8, gpd-2, tmem-135, rhr-1, nuo-5, lev-11, F56F10.1, col-128, inx-16,
prx-13, itr-1, oatr-1, ptr-18, C31H5.6, F09E5.3, gon-1, R09F10.1, erm-1, strt-10, cpt-5, abt-4, fce-1, dpy-4, pcp-2, let-754, ctsa-3.1, dpyd-1, C45E5.1, alp-1, Y32F6A.4, gsnl-1, T04B8.5, cpz-2, acs-1,
lonp-2, catp-5, cyc-1, pcp-4, spl-1, kat-1, B0395.3, him-4, cyp-35A2, acox-1.1, vha-16, Y32F6B.1, bar-1, dhcr-24, acaa-2, T16G12.1, prx-11, Y7A5A.1, F35C8.5, daf-9, hpd-1, zipt-2.1, sma-5, mxl-3, bas-1,
F32H5.1, cnnm-2, dpy-13, tdo-2, ech-4, pgp-3, cpna-1, dhs-28, cpz-1, act-5, pcp-1, gly-5, R07E3.1, hacl-1, cpt-2, kynu-1, nhx-2, abhd-3.2, nkb-3, adt-2, Y47G6A.19, mrp-3, haao-1, bli-3
